Organism: Caenorhabditis elegans
Source: Alliance of Genome Resources disease annotations
Evidence codes: IEA electronic annotation

Associated genes (1):
- unc-43 (Calcium/calmodulin-dependent protein kinase II association-domain domain-containing protein;Calcium/calmodulin-dependent protein kinase type II): implicated via orthology, IEA based on CAMK2B (Hsa)

Disease: autosomal dominant intellectual developmental disorder 54
An autosomal dominant intellectual developmental disorder that has material basis in heterozygous mutation in the CAMK2B gene on chromosome 7p13.
Identifier: DOID:0080230
Synonyms: autosomal dominant mental retardation 54; CAMK2B-RELATED CONDITION; INTELLECTUAL DISABILITY, AUTOSOMAL DOMINANT 54; MRD54
Parent terms: is a autosomal dominant intellectual developmental disorder
